Gene list: sensory perception of bitter taste (GO:0050913)
Species: Caenorhabditis elegans
Database: WormEnrichr library GO Biological Process AutoRIF Predicted zscore
Set type: genes predicted for the term from their co-expression with genes already linked to it

Genes (200):
dmsr-8 eat-4 F21D12.3 ida-1 kcc-2 unc-18 twk-2 F58H1.7 arcp-1 sta-1 cpna-5 gpa-3 exp-2 snt-1 dgk-3 cha-1 shl-1 cab-1 Y54G2A.26 cah-6 aexr-3 pitp-1 unc-79 nep-26 tom-1
kin-1 rbf-1 nlp-18 amt-3 kvs-3 srx-45 irld-2 rgs-6 tyra-3 atln-2 tba-5 sbt-1 fbxa-222 gbb-1 mgl-3 unc-9 dop-2 glt-4 nssp-61 gpa-2 grk-2 T07F12.4 glc-3 unc-103 pdfr-1
dmsr-6 lgc-39 dmsr-1 pde-1 npr-3 npr-2 H01G02.3 nlp-8 C03H5.6 mpz-1 sipa-1 lgc-56 snt-3 cpx-2 H10E21.5 npr-16 pde-4 jnk-1 zig-5 ckr-2 srsy-2 nlp-1 cest-19 nhr-157 frm-8
madd-4 VM106R.1 F19C6.3 kcnl-1 dgk-5 rab-3 egl-21 rimb-1 DH11.5 R02F11.2 sue-1 olrn-1 jip-1 trk-1 dop-1 ubc-21 ncx-4 dop-5 ssr-2 cpna-4 unc-80 D1005.6 kcnl-2 glb-24 aat-5
fbxa-152 egl-10 tax-6 drn-1 mgl-2 T28D6.5 T12A7.2 frpr-9 egl-8 T11F9.1 nlp-55 bug-1 unc-2 nlp-14 mec-1 F28E10.1 F20D6.8 nep-11 seb-3 W05F2.7 F46B6.9 flp-1 lin-14 ubc-17 W05H12.1
glb-25 nssp-60 snt-4 pghm-1 ckr-1 egl-2 ZC581.9 tbc-16 unc-7 gpcp-1 nrsn-1 klu-2 unc-77 dyn-1 pll-1 ilcr-1 abts-3 gar-1 unc-10 dgk-1 unc-1 clh-2 lgc-46 slo-2 unc-13
cal-4 acy-2 unc-41 pdf-1 daf-5 flp-7 gbb-2 qui-1 prhg-1 glb-17 nca-2 kcnl-3 sul-2 lgc-50 mec-4 nrx-1 unc-104 F54G2.1 unc-17 rga-6 K09E9.4 unc-31 F20A1.4 ptl-1 F54C9.7
rpy-1 trp-1 F32B5.7 gpa-7 nssp-70 nanp-1 nhr-6 cdka-1 mfsd-6 pde-3 frpr-18 gar-2 daf-37 cho-1 marc-5 trp-2 npr-7 R10F2.5 unc-64 F10E7.9 plc-1 tbc-8 nlp-13 scd-2 xbx-5
